Disease: abdominal obesity-metabolic syndrome 3
Species: Drosophila melanogaster
Database: Alliance of Genome Resources disease annotations
Description: An abdominal obesity-metabolic syndrome that has material basis in heterozygous mutation in the DYRK1B gene on chromosome 19q13.
Identifier: DOID:0060612
Synonyms: AOMS3; central obesity, type 2 diabetes, hypertension, and early-onset coronary artery disease; DYRK1B-related condition
Parent terms: is a abdominal obesity-metabolic syndrome
Evidence codes: IEA electronic annotation

Associated genes (1):
- mnb (minibrain): implicated via orthology, IEA based on DYRK1B (Hsa)
